Organism: Homo sapiens
Source: ChEA3, ARCHS4 co-expression library
Content: the 300 genes whose expression follows the factor's most closely across public RNA-seq samples

Co-expressed genes (300):
SP6, MSX2, ERVV-2, PGF, VGLL1, LGALS16, DLX4, TFAP2C, OVOL1, ERVV-1, CGA, CCNE1, MRGPRX1, ERVFRD-1, XAGE2, GRAMD2A, TEAD3, LYPD3, KRT18, ZNF750, CRYBG2, JUP, SP7, PKP3, RBBP8NL,
GRHL1, SPINT1, RAB25, NLRP2, GCM1, FOXO6, GRHL2, LY6G6C, CDC42BPG, IFITM5, ATP6V1B1, PERP, ISM2, ESRP2, GRHL3, DAG1, NECTIN4, ALDH3B2, PRR9, DNMT3L, TFAP2A, GPR32, TRIM29, DMKN, XAGE3,
KRT8, WFDC5, TBX3, CDH1, MUC15, CDSN, GATA3, DSP, EPN3, KRT19, LORICRIN, MAGEA8, TMPRSS13, HSPB1, TINCR, KRT80, PANX3, ANXA8L1, ANXA8, LCE2B, ERVW-1, KLRG2, RHOD, DLG5, KRTDAP,
KLK8, ESRP1, PAGE4, TRIML1, DACT2, SACK1H, SUSD2, CERS3, GATA2, CST6, KRT1, ENDOU, EPS8L1, LARGE2, PTGES, PRSS8, FHDC1, SBSN, CYP19A1, INSL4, STS, HR, CALML5, GSE1, GSTA3,
NR2F6, HSPB8, KLK5, NCCRP1, HSD3B1, LCE1C, KRT77, CGB8, EVPL, S100A16, SLC9A1, HOXC13, TENT5B, TINAGL1, JAG2, ASPRV1, KRT10, KRT23, KRT28, PKP1, CLIC3, LCE1E, RARG, AP1M2, SACK1B,
VWA1, WWC1, SPINT2, CNOT12, USP43, SERPINA12, TUFT1, PRG4, DSC2, SLC5A6, DNAJC15, PPL, SMARCD2, LCE6A, ABCA12, LGALS7, LGALS7B, LCE3D, A4GALT, CRTAC1, S100A11, ATP6V0A4, SH2D4A, KRT14, DSC3,
SPRR2E, KLK7, IVL, TSPAN15, PPP1R13L, LGALS13, SSH3, IGSF3, CRABP2, SLC39A1, TMEM139, ATP6V1C2, SLC13A4, TNXB, AMOTL2, SCARA5, KRT31, LCE2C, PROM2, RASA1, TCHH, S100A13, MYBL2, SPRR4, KPRP,
KANK4, CAPN1, ANGPT4, NHSL3, KLF5, KRT74, HSD17B1, RAD23B, LCE2D, CRB3, PSAPL1, DVL3, LCE5A, EPS8L2, CKMT1A, GJB3, CGB5, ALOX12B, SLURP1, PWWP2B, F11R, CYP11A1, SULT2B1, WNT6, SLC7A4,
GJB5, SOX15, KRT35, STARD10, KRT2, NCOA3, ADAM15, KCNH6, KIAA1217, SPRR2G, DYNC2I2, HIC2, SLC3A2, PTPRU, IL36RN, CGB7, KRTAP11-1, CGB3, PTPRF, TMEM79, MDFI, LHX3, EMP2, IFFO2, AKT1,
VSIG8, ELMO3, INHBB, P2RY6, NECTIN1, SPRR1B, PGLYRP4, S100A10, SLC39A2, TEAD4, NFE2L3, KRT27, PEG3, FOXN1, DSG1, GJA5, CLDN3, BCL9L, LAMA5, CASP14, GID8, KRT71, RNF39, TMEM54, ST14,
KRT6B, MAL2, CDH3, CKMT1B, MXRA8, LCE3E, CYP4F22, CORO1B, IQANK1, LY6E, KRT32, MYOF, LSR, KRT9, KRT85, KRT16, DRGX, EPPK1, GIPC1, CSTA, SFN, FKBP4, VPS37C, TGM1, SAPCD2,
SPINK5, WDR5, ZBTB7C, UBE2C, OPN3, SH3GLB2, RPL8, EIF4G1, MICALL1, HOXC11, GREM2, EPHB4, KHDC1L, SF3B4, CCKBR, ALPP, ANXA9, SPRR1A, MYL12B, FXYD4, BAIAP2L1, GPRC5A, SACK1D, CARD18, TJP3

Transcription factor: DLX3 (distal-less homeobox 3)
